# cataract 12 multiple types

Organism: Xenopus tropicalis
Source: Alliance of Genome Resources disease annotations
Evidence codes: IEA electronic annotation

A cataract that has material basis in heterozygous mutation in the gene encoding beaded filament structural protein-2 (BFSP2) on chromosome 3q22.

Associated genes (1):
- bfsp2 (beaded filament structural protein 2): implicated via orthology, IEA based on BFSP2 (Hsa)

Identifier: DOID:0110239
Synonyms: autosomal dominant cataract, multiple types 1; BFSP2-RELATED CONDITION; CTRCT12
Parent terms: is a autosomal dominant disease; is a cataract
